tympanosclerosis
Danio rerio, Alliance of Genome Resources disease annotations

The formation of dense connective tissue in the TYMPANIC MEMBRANE that does not necessarily cause or lead to loss of hearing.

Identifier: DOID:1214
Synonyms: intratympanic tympanosclerosis; myringoscleroses; myringosclerosis; tympanic calcification; tympanoscleroses
Parent terms: is a auditory system disease; is a tympanic membrane disease
Evidence codes: IEA electronic annotation

Associated genes (3):
- cat (catalase): marker via orthology, IEA based on CAT (Hsa)
- enpp1 (ectonucleotide pyrophosphatase/phosphodiesterase 1): implicated via orthology, IEA based on Enpp1 (Mmu)
- tlr4ba (toll-like receptor 4b, duplicate a): implicated via orthology, IEA based on TLR4 (Hsa)
